Organism: Homo sapiens
Source: Harmonizome dataset Pathway Commons Protein-Protein Interactions
Set type: interacting protein
Association: protein-protein associations from low-throughput or high-throughput protein-protein interaction data
Measurement: association by data aggregation

Genes (8):
- C9 (complement C9)
- C8A (complement C8 alpha chain)
- HNF4A (hepatocyte nuclear factor 4 alpha)
- HNF1A (HNF1 homeobox A)
- ONECUT1 (one cut homeobox 1)
- C8G (complement C8 gamma chain)
- CLU (clusterin)
- C5 (complement C5)

Gene set: C8B
complement component 8, beta polypeptide. This gene encodes one of the three subunits of the complement component 8 (C8) protein. C8 is composed of equimolar amounts of alpha, beta and gamma subunits, which are encoded by three separate genes. C8 is one component of the membrane attack complex, which mediates cell lysis, and it initiates membrane penetration of the complex. This protein mediates the interaction of C8 with the C5b-7 membrane attack complex precursor. In humans deficiency of this protein is associated with increased risk of meningococcal infections. Alternative splicing results in multiple transcript variants. [provided by RefSeq, Jun 2013] (NCBI Entrez Gene Database, 732)
Link: http://www.ncbi.nlm.nih.gov/gene/732
